Organism: Mus musculus
Source: CellMarker 2.0
Tissue: Colon
Condition: Colon Cancer

Marker genes (13):
- Ccr6 (C-C motif chemokine receptor 6): experiment (PMID 34417435)
- Cd4 (CD4 antigen): experiment (PMID 34417435)
- Cxcr3 (C-X-C motif chemokine receptor 3): experiment (PMID 34417435)
- Cxcr5 (C-X-C motif chemokine receptor 5): experiment (PMID 34417435)
- Fosl1 (fos-like antigen 1): experiment (PMID 34417435)
- Gata3 (GATA binding protein 3): experiment (PMID 34417435)
- Icos (inducible T cell co-stimulator): experiment (PMID 34417435)
- Il1rl1 (interleukin 1 receptor-like 1): reported as St2; experiment (PMID 34417435)
- Il7Rα: experiment (PMID 34417435)
- Mt1 (metallothionein 1): experiment (PMID 34417435)
- Pdcd1 (programmed cell death 1): experiment (PMID 34417435)
- Slfn5 (schlafen 5): experiment (PMID 34417435)
- Tbx21 (T-box 21): experiment (PMID 34417435)

Cell type: T helper(Th) cell, Colon, Colon Cancer
Papers: BCL9 regulates CD226 and CD96 checkpoints in CD8 T cells to improve PD-1 response in cancer +. Signal transduction and targeted therapy 2021 (PMID 34417435)
